Organism: Mus musculus
Source: miEAA, miRWalk Pathways mature

microRNAs (67):
mmu-let-7b-5p mmu-mir-100 mmu-miR-101a-3p mmu-miR-103-3p mmu-miR-106b-5p mmu-miR-122-5p mmu-miR-124-3p mmu-miR-126a-3p mmu-mir-132 mmu-miR-132-3p mmu-miR-133a-3p mmu-miR-134-5p mmu-miR-136-5p mmu-mir-137 mmu-miR-139-5p mmu-miR-149-5p mmu-miR-150-5p mmu-miR-15a-5p mmu-miR-16-5p mmu-miR-17-5p mmu-miR-181a-1-3p mmu-miR-181a-5p mmu-miR-18a-5p mmu-miR-195a-5p mmu-miR-19b-3p
mmu-miR-1a-3p mmu-miR-200a-3p mmu-miR-205-5p mmu-miR-20a-5p mmu-miR-210-3p mmu-miR-214-3p mmu-miR-216a-5p mmu-miR-217-5p mmu-miR-219a-5p mmu-miR-21a-5p mmu-miR-223-3p mmu-miR-24-3p mmu-miR-26a-5p mmu-miR-26b-5p mmu-miR-291a-3p mmu-miR-291b-3p mmu-miR-294-3p mmu-miR-295-3p mmu-miR-297a-5p mmu-mir-29a mmu-miR-301b-3p mmu-miR-302d-3p mmu-miR-30a-5p mmu-miR-30e-5p mmu-miR-31-5p
mmu-miR-324-3p mmu-miR-335-5p mmu-miR-340-5p mmu-miR-34a-5p mmu-miR-34c-5p mmu-miR-362-5p mmu-miR-425-5p mmu-miR-449a-5p mmu-miR-451a mmu-miR-486a-5p mmu-miR-497a-5p mmu-miR-503-5p mmu-miR-709 mmu-miR-758-3p mmu-miR-7b-5p mmu-miR-9-5p mmu-miR-93-5p

microRNA set: mmu05215 Prostate cancer
